Disease: orotic aciduria
Species: Rattus norvegicus
Database: Alliance of Genome Resources disease annotations
Description: A pyrimidine metabolic disorder that is characterized by an excessive secretion of orotic acid in urine.
Identifier: DOID:0050833
Synonyms: hereditary orotic aciduria; hereditary orotic aciduria, type 1; OPRT AND ODC DEFICIENCY; Orotate phosphoribosyltransferase and omp decarboxylase deficiency; OROTATE PHOSPHORIBOSYLTRANSFERASE AND OROTIDYLIC DECARBOXYLASE DEFICIENCY; Oroticaciduria 1
Parent terms: is a pyrimidine metabolic disorder; is a purine-pyrimidine metabolic disorder
Evidence codes: IEA electronic annotation

Associated genes (2):
- Cad (carbamoyl-phosphate synthetase 2, aspartate transcarbamylase, and dihydroorotase): implicated via orthology, IEA based on pyr-1 (Cel)
- Umps (uridine monophosphate synthetase): implicated via orthology, IEA based on UMPS (Hsa), umps-1 (Cel)
